Gene set: brsk1
Organism: Homo sapiens
Source: Harmonizome dataset GeneRIF Biological Term Annotations
Set type: biological term
Association: gene-biological term associations from literature-supported statements describing functions of genes
Measurement: association by literature curation
BR serine/threonine kinase 1.  (NCBI Entrez Gene Database, 84446)

Genes (8):
BRSK1, BRSK2, CAB39, CDK1, PPP4C, STK11, STRADA, TUBG1
